mucus secreting cell of bronchus submucosal gland, main bronchus
Homo sapiens, Human Reference Atlas ASCT+B tables

Located in: submucosal gland acinus
Organ: main bronchus

Gene markers (8):
AGR2, CDH1, ELF3, EPCAM, FXYD3, MUC5B, SPDEF, TSPAN1

Protein markers (3):
- CDH1 (cadherin 1)
- MUC5B (mucin 5B, oligomeric mucus/gel-forming)
- SPDEF (SAM pointed domain containing ETS transcription factor)
